microRNA set: midbrain-hindbrain boundary initiation (GO:0021547)
Species: Mus musculus
Database: miEAA, GO Annotations indirect mature

microRNAs (1):
mmu-miR-129-5p
